positive regulation of intestinal epithelial cell development
Rattus norvegicus, Gene Ontology annotations

Any process that activates or increases the frequency, rate or extent of intestinal epithelial cell development.

Identifier: GO:1905300
Synonyms: up regulation of intestinal epithelial cell development; up-regulation of intestinal epithelial cell development; upregulation of intestinal epithelial cell development
Parent terms: is a positive regulation of cell development; is a positive regulation of multicellular organismal process; is a regulation of intestinal epithelial cell development
Regulates: positively regulates intestinal epithelial cell development
Aspect: biological process
Evidence codes: IEA electronic annotation; ISO sequence orthology

Genes annotated directly (1):
- Tlr9 (toll-like receptor 9): involved in, IEA; ISO
